spermatogenic failure 29
Rattus norvegicus, Rat Genome Database disease ontology annotations

A spermatogenic failure characterized by nonobstructive azoospermia or oligozoospermia, immotile sperm, and sperm acrosome and head-neck junction abnormalities that has material basis in homozygous or compound geterozygous mutation in the SPINK2 gene on chromosome 4q12.

Identifier: DOID:0111930
Synonyms: SPGF29
Parent terms: is a autosomal recessive disease; is a spermatogenic failure
Evidence codes: ISO sequence orthology

Genes annotated directly (1):
- Spink2 (serine peptidase inhibitor, Kazal type 2): ISO from OMIM; ISO from ClinVar PMID:25741868
